GO term: presynaptic endosome membrane
Species: Xenopus tropicalis
Database: Gene Ontology annotations
Description: The lipid bilayer surrounding a presynaptic endosome.
Identifier: GO:0098954
Parent terms: is a endosome membrane; part of presynaptic endosome
Aspect: cellular component
Evidence codes: IBA biological aspect of ancestor

Genes annotated directly (1):
- vamp4 (vesicle associated membrane protein 4): is active in, IBA
